SLC2A3
Homo sapiens, miEAA, miRTarBase mature

microRNAs (47):
hsa-miR-4524b-5p hsa-miR-6847-3p hsa-miR-6853-5p hsa-miR-3907 hsa-miR-424-5p hsa-miR-490-5p hsa-miR-6728-5p hsa-miR-15a-5p hsa-miR-335-5p hsa-miR-148a-3p hsa-miR-107 hsa-miR-4641 hsa-miR-503-5p hsa-miR-15b-5p hsa-miR-98-5p hsa-miR-4524a-5p hsa-miR-539-5p hsa-miR-6838-5p hsa-miR-103a-3p hsa-miR-497-5p hsa-miR-562 hsa-miR-1255b-5p hsa-miR-10b-5p hsa-miR-6821-5p hsa-miR-24-3p
hsa-miR-1179 hsa-miR-1255a hsa-miR-5187-5p hsa-miR-4654 hsa-miR-504-3p hsa-miR-16-5p hsa-miR-195-5p hsa-miR-646 hsa-miR-6514-5p hsa-miR-4769-5p hsa-miR-892c-5p hsa-miR-34a-5p hsa-miR-122-5p hsa-miR-606 hsa-miR-365b-3p hsa-miR-106a-5p hsa-miR-500a-5p hsa-miR-365a-3p hsa-miR-7157-5p hsa-miR-183-5p hsa-miR-10a-5p hsa-miR-4310
